# U0126

Organism: Homo sapiens
Source: Probes & Drugs

Targets (14):
- ALDH1A1 (aldehyde dehydrogenase 1 family member A1): biochemical pActivity 5.0
- BLM (BLM RecQ like helicase): biochemical pActivity 8.25
- FTL (ferritin light chain): biochemical pActivity 4.4
- GAA (alpha glucosidase): biochemical pActivity 4.35
- GMNN (geminin DNA replication inhibitor): biochemical pActivity 5.1
- HPGD (15-hydroxyprostaglandin dehydrogenase): biochemical pActivity 5.05
- KMT2A (lysine methyltransferase 2A): biochemical pActivity 4.6
- LMNA (lamin A/C): biochemical pActivity 6.4
- MAP2K1 (mitogen-activated protein kinase kinase 1): biochemical pActivity 5.58
- MAPK1 (mitogen-activated protein kinase 1): biochemical pActivity 5.85
- MAPT (microtubule associated protein tau): biochemical pActivity 5.05
- MEN1 (menin 1): biochemical pActivity 4.6
- MTOR (mechanistic target of rapamycin kinase): cellular pActivity 4.83
- NPSR1 (neuropeptide S receptor 1): biochemical pActivity 4.6
